Set: gpc5
Organism: Homo sapiens
Source: Harmonizome dataset GeneRIF Biological Term Annotations
Set type: biological term
Association: gene-biological term associations from literature-supported statements describing functions of genes
Measurement: association by literature curation
glypican 5. Cell surface heparan sulfate proteoglycans are composed of a membrane-associated protein core substituted with a variable number of heparan sulfate chains. Members of the glypican-related integral membrane proteoglycan family (GRIPS) contain a core protein anchored to the cytoplasmic membrane via a glycosyl phosphatidylinositol linkage. These proteins may play a role in the control of cell division and growth regulation. [provided by RefSeq, Jul 2008] (NCBI Entrez Gene Database, 2262)

Genes (6):
SPRY2 TNFRSF1A IL7R ZIC2 MIR620 GPC5
